GO term: ATP-dependent FeS chaperone activity
Species: Arabidopsis thaliana
Database: Gene Ontology annotations
Description: Binding to and delivering metal ions to a target protein, driven by ATP hydrolysis.
Identifier: GO:0140663
Synonyms: ATP-dependent FeS carrier activity
Parent terms: is a metallochaperone activity; is a ATP-dependent activity
Aspect: molecular function
Evidence codes: IEA electronic annotation

Genes annotated directly (3):
- HCF101 (ATP binding protein): enables, IEA
- INDH (INDH1(iron-sulfur protein required for NADH dehydrogenase)): enables, IEA
- NBP35 (nucleotide binding protein 35): enables, IEA
